# ATP transport

Organism: Homo sapiens
Source: Harmonizome dataset GO Biological Process Annotations 2025
Set type: biological process
Association: gene-biological process associations from curated gene annotations
Measurement: association by literature curation

The directed movement of ATP, adenosine triphosphate, into, out of or within a cell, or between cells, by means of some agent such as a transporter or pore. (Gene Ontology, GO_0015867)

Genes (17):
SLC25A17, CALHM1, SLC25A23, CD47, SLC17A9, SLC25A25, SLC25A24, ABCC6, SLC25A41, SLC25A42, CALHM2, ANKH, CR1, PANX1, SLC25A5, CALHM3, SLC25A4

Link: http://amigo.geneontology.org/amigo/term/GO:0015867
